Gene set: protein methylation (GO:0006479)
Species: Drosophila melanogaster
Database: FlyEnrichr library GO Biological Process GeneRIF Predicted zscore
Set type: genes predicted for the term from their co-expression with genes already linked to it

Genes (27):
asp Bap170 Cenp-C drosha dup dx elg1 Girdin H hang hop mod(mdg4) msl-1 Mgtor nito Nup153 Nup358 Pcl Polr2A polybromo Ranbp21 rig Rox8 Sfmbt srl
woc yem
